Organism: Homo sapiens
Source: Harmonizome dataset PFOCR Pathway Figure Associations 2024
Set type: pathway
Association: protein-pathway associations extracted from figures in published literature
Measurement: association by literature curation

Genes (7):
BAD, ERBB2, ERBB3, GRB2, GSK3B, MTOR, PTEN

Gene list: PMC2805793__F1
Ligand binding and subsequent Erbb dimer formation initiates signaling through a complex array of intracellular pathways that initiate and control a range of cellular processes (Pathway Figure Optical Character Recognition, )
Study: PMC2805793
Link: https://pfocr.wikipathways.org/figures/PMC2805793__F1.html
